Organism: Homo sapiens
Source: ChEA3 tissue library, innate immunity
Content: genes co-expressed with the factor in samples of this tissue

Co-expressed genes (300):
NHLH1, TFAP2B, POU3F2, TAGLN3, MAP6, CNTN2, POU3F4, DCC, PFN2, AUTS2, SOX11, DACH1, RUNX1T1, ROBO2, ZIC1, ZIC3, DCX, SNCAIP, GPM6B, KIF21A, CADM3, FIBIN, KIAA1549L, RELN, ELAVL2,
EBF2, GRIA4, ADGRB3, THSD7A, FNBP1L, SOX9, SOX1, CTNND2, VANGL2, DDAH1, NFIA, SOX4, SEPTIN3, ST8SIA2, GRIA3, CACNA2D1, ROBO1, MAGI1, PPP1R9A, TMEM47, TMEFF1, SLC35F1, MAP2, MN1, LRRC4C,
CLVS2, CSRNP3, SEMA6A, MEX3A, NTRK2, TMEM178B, MASP1, PPFIA2, ASXL3, WNT3, ADCY1, NEO1, DPP10, PLP1, SCHIP1, RGMB, PAK3, STOX2, CACHD1, RCOR2, RFX3, RBFOX2, WNT7A, TTYH1, FIGN,
ZNF608, SERTAD4, RFX4, MAPK10, ABAT, LMX1B, NREP, KLHDC8A, KIT, CRISPLD1, CDH2, MMP15, CNTN1, PLCH1, NBEA, SCN3A, EFNB3, CHL1, FLRT3, MAGI3, PTPRD, PAX3, SOBP, SIX2, TOX3,
RAB3C, NRG3, POU3F3, NMNAT2, CDO1, EFNB2, CRB2, GOLGA2P10, TUBB2B, ZIC4, EBF3, CASK, FGF11, GRIA1, KIF5A, ABI2, GPR161, DCLK2, RBFOX1, RP3-403A15.5, ZNF536, FAT3, ADGRL3, EDNRB, RND2,
NOVA2, IGFBPL1, NEUROD6, LRATD1, MYEF2, DPYSL3, ADCYAP1R1, UBE2QL1, EN1, AFDN, TRIM2, RCN1, LRRC7, RCN2, FZD3, NFIB, KCNQ2, AKAP6, PIK3R3, PNMA2, NOVA1, SYT11, ANK2, UNC5D, IRX2,
MID1, ERBB4, ARHGAP21, CXADR, IGSF3, MTURN, PCDH10, ZIC2, SLAIN1, SNAP91, GPC2, NRXN1, TCAF1, NCAN, ANKRD50, KIF3A, ZIC5, PARD3B, FAM171A1, BNIP3, PCDHB2, MYH10, LRP4, DIRAS3, TENM3,
PTPN21, ADGRL2, ZFHX4, JAM2, NHLH2, LRRN3, PHF21B, NUDT11, FHOD3, ELMOD1, KIAA0408, MORN4, GNG2, PCDHB10, PPP2R2B, PTN, WNK3, PGAP1, TTC3, AKT3, LRP2, DLG2, NDRG4, SCN3B, RAB6B,
SGCB, CXXC4, MBOAT2, ZNF711, CRMP1, PEG3, KIF1B, KIAA1549, NOL4, CASD1, CD24, QKI, SLC16A14, PPP1R3C, NOS1AP, MEGF10, GAB1, SDK1, KIF1A, PTPRF, NAP1L3, TMEFF2, PRR36, KCNQ3, MCF2L,
NYAP1, PCDHGB6, PLPPR4, BSN, VGLL3, CPLX2, ZNF532, DZIP1, FSTL5, LRRN1, FEZ1, SCRN1, KIF5C, HEY1, CBX1, B3GALNT1, RUFY3, APP, GRIA2, PIP4K2B, TMEM35A, POU4F1, USP22, PCYT1B, KIF3C,
TENM1, ARHGEF25, CASTOR3P, TMEM132C, LDB2, PEG10, NUDT3, NKAIN1, WNK2, SYT13, GPM6A, TENM2, NADK2, ST8SIA1, RHBDL3, MPDZ, NPAS3, NLGN3, NSG2, PAK5, PAM, MAP1B, TMTC4, DPYSL5, PHYHIPL,
MYT1L, PDZRN3, CELSR2, CAMK4, CADPS, PCDHB5, PCDHGB7, COL4A5, SV2A, ARK2C, HTATSF1, APC2, ADGRG1, MMP16, LRRTM2, PNMA8A, PDE9A, BCL11B, GLI3, ID4, NCKAP5, MPP2, RP11-382A20.3, PTPRZ1, IRX1

Transcription factor: NEUROG2 (neurogenin 2)
